Fine Tremor
Homo sapiens, DisGeNET, all sources

UMLS: C0234373
Class: Sign or Symptom

Score 0.3 or more (9):
ACHE, ADORA2A, ADRB2, ATP7A, CHRM4, CYP2D6, HTR1A, SCN8A, TRH
